microRNA set: UGCAUAG
Species: Mus musculus
Database: miEAA, miRBase Seed family mature

microRNAs (1):
- mmu-miR-153-3p
